GO term: nuclear-transcribed mRNA poly(A) tail shortening
Species: Dictyostelium discoideum
Database: Gene Ontology annotations
Description: Shortening of the poly(A) tail of a nuclear-transcribed mRNA from full length to an oligo(A) length.
Identifier: GO:0000289
Parent terms: is a nuclear-transcribed mRNA catabolic process; part of nuclear-transcribed mRNA catabolic process, deadenylation-dependent decay
Aspect: biological process
Evidence codes: IBA biological aspect of ancestor; IEA electronic annotation

Genes annotated directly (3):
- pan2 (WD40-like domain-containing protein): involved in, IEA; IBA
- pan3: involved in, IEA; IBA
- DG1040 (hypothetical protein): involved in, IEA

Genes annotated directly: involved in, IBA (6):
DDB_G0269778, DDB_G0272056, DDB_G0275005, DDB_G0275289, DDB_G0284577, DDB_G0285991
